# p-Phenylenediamine

Organism: Homo sapiens
Source: DSigDB
Evidence: ChEMBL activity

Targets (2):
- EHMT2 (euchromatic histone lysine methyltransferase 2): Potency 12589.3 nM
- MAPT (microtubule associated protein tau): Potency 14125.4 nM
